Organism: Drosophila melanogaster
Source: Gene Ontology annotations
Aspect: biological process
Evidence codes: IMP mutant phenotype

Genes annotated directly (2):
- cv (crossveinless): involved in, IMP PMID:15936330
- sog (short gastrulation): involved in, IMP PMID:15936330

Further genes annotated to more specific terms (3):
- AdamTS-B (ADAM metallopeptidase with thrombospondin type 1 motif B)
- asRNA:bsAS (blistered anti-sense lncRNA)
- sty (sprouty)

GO term: regulation of imaginal disc-derived wing vein specification
Any process that modulates the frequency, rate or extent of imaginal disc-derived wing vein specification.
Identifier: GO:0110107
Parent terms: is a regulation of multicellular organismal process
Regulates: regulates imaginal disc-derived wing vein specification
Child terms with annotated genes: negative regulation of imaginal disc-derived wing vein specification (3)
